regulation of activation of jak2 kinase activity
Homo sapiens, Harmonizome dataset GO Biological Process Annotations

Any process that modulates the frequency or rate of activation of JAK2 protein. The activation of JAK2 protein is the process of introducing a phosphate group to a tyrosine residue of a JAK2 (Janus Activated Kinase 2) protein, thereby activating it. (Gene Ontology, GO_0010534)

Link: http://amigo.geneontology.org/amigo/term/GO:0010534
Set type: biological process
Association: gene-biological process associations from curated gene annotations
Measurement: association by literature curation

Genes (7):
- AGT (angiotensinogen)
- CCL5 (C-C motif chemokine ligand 5)
- CD300A (CD300a molecule)
- GH1 (growth hormone 1)
- IL12B (interleukin 12B)
- IL23A (interleukin 23 subunit alpha)
- IL23R (interleukin 23 receptor)
